Gene list: Focal Clonic Seizures
Species: Homo sapiens
Database: Enrichr library DisGeNET
Set type: genes associated with a disease
Resource: https://www.disgenet.org

Genes (10):
- GABRA1 (gamma-aminobutyric acid type A receptor subunit alpha1)
- GABRG2 (gamma-aminobutyric acid type A receptor subunit gamma2)
- KCNQ2 (potassium voltage-gated channel subfamily Q member 2)
- KCNQ3 (potassium voltage-gated channel subfamily Q member 3)
- PCDH19 (protocadherin 19)
- SCN1A (sodium voltage-gated channel alpha subunit 1)
- SCN1B (sodium voltage-gated channel beta subunit 1)
- SCN2A (sodium voltage-gated channel alpha subunit 2)
- SCN9A (sodium voltage-gated channel alpha subunit 9)
- STXBP1 (syntaxin binding protein 1)
